Pathway: ethylmalonic encephalopathy pathway
Species: Homo sapiens
Database: Rat Genome Database Pathway Ontology annotations
Description: An autosomal recessive metabolic disorder affecting the brain and peripheral vessels and manifested in infancy. Genetic studies identify defects in the ETHE1 gene, a mitochondrial resident gene product, thus pointing to implications in many aspects of mitochondrial metabolism and homeostasis.
Identifier: PW:0002206
Synonyms: ethylmalonic encephalopathy disease pathway
Parent terms: is a inborn error of brain metabolic pathway
Evidence codes: EXP inferred from experiment

Genes annotated directly: EXP from SMPDB (14):
ACADM, ACADVL, HADHA, ECHS1, ACAA2, ACADSB, ACSL1, GCDH, ACAT1, ACADS, HADHB, CPT2, ACADL, CPT1A
